# neurodevelopmental disorder with congenital cardiac defects and variable renal and ocular abnormalities

Organism: Caenorhabditis elegans
Source: Alliance of Genome Resources disease annotations
Evidence codes: IEA electronic annotation

A autosomal dominant intellectual developmental disorder characterized by global developmental delay with hypotonia, mildly delayed walking and speech acquisition, impaired intellectual development ranging from learning difficulties to severe cognitive impairment, behavioral abnormalities or autistic features, and congenital heart defects that has material basis in heterozygous mutation in the KDM2B gene on chromosome 12q24.

Associated genes (1):
- jhdm-1 (JmjC domain-containing histone demethylation protein 1): implicated via orthology, IEA based on KDM2B (Hsa)

Identifier: DOID:0070694
Synonyms: NEDCRO
Parent terms: is a autosomal dominant intellectual developmental disorder
